Organism: Drosophila melanogaster
Source: Alliance of Genome Resources curated wild-type expression

Genes expressed here (2):
- repo (reversed polarity): (embryonic stage 15, immunohistochemistry) PMID:7607085; (embryonic stage 14, immunohistochemistry) PMID:7607085; 5 more
- Dr (Drop): (embryonic stage 16, in situ reporter) PMID:9272951

Structure: intermediate peripheral glial cell of ISN
A peripheral glial cell associated with the intersegmental nerve (ISN) that is located between PG1 (ePG4) and PG3 (ePG10). There are 4 of these (von Hilchen et al., 2008).
Identifier: FBbt:00001329
Synonyms: peripheral glial cell 2; peripheral glial cell 2 of ISN; PG2
Parent terms: is a larval PNS glial cell
